Familial Renal Cell Carcinoma
Homo sapiens, Harmonizome dataset DisGeNET Gene-Disease Associations

Link: https://www.disgenet.org/browser/0/1/0/C2931352
Set type: disease
Association: gene-disease associations curated from genetic association studies
Measurement: genetic association by data aggregation from genome-wide association and other genetic association studies

Genes (9):
BAP1, FHIT, FLCN, MYC, PTEN, PTPRG, PTPRT, SDHB, VHL
